Phenotype: abnormal mitotic cell cycle regulation during cellular response to heat stress
Species: Schizosaccharomyces pombe
Database: PomBase single-locus phenotype annotations
Description: A cellular response phenotype observed in the vegetative growth phase of the life cycle in which the regulation of the mitotic cell cycle in response to heat stress is abnormal.
Identifier: FYPO:0005201
Synonyms: abnormal cell cycle regulation during cellular response to heat stress; abnormal cell cycle regulation during cellular response to heat stress during mitotic cell cycle; abnormal mitotic cell cycle regulation during cellular response to heat stress during vegetative growth; abnormal mitotic cell cycle regulation in response to heat stress
Parent terms: is a abnormal regulation of mitotic cell cycle; is a abnormal cellular process during vegetative growth

Genes whose perturbation gives this phenotype (4):
- ark1 (aurora kinase): ark1-as3 (amino_acid_mutation, Not assayed or wild type, Other) PMID:21965528
- sty1 (mitogen-activated protein kinase Sty1): sty1-1 (unknown, Not assayed or wild type, Other) PMID:19417002
- hsp9 (lipid-binding protein Hsp9): hsp9+ (wild_type, Overexpression, Other) PMID:22182414
- wis1 (mitogen-activated protein kinase kinase Wis1): wis1-DD (amino_acid_mutation, Not assayed or wild type, Other) PMID:19417002
